Gene set: commissural neuron differentiation in spinal cord
Species: Homo sapiens
Database: Harmonizome dataset GO Biological Process Annotations
Description: The process in which neuroepithelial cells in the ventral neural tube acquire specialized structural and/or functional features of commissural neurons. Commissural neurons in both vertebrates and invertebrates transfer information from one side of their bodies to the other through the midline. Differentiation includes the processes involved in commitment of a cell to a specific fate. (Gene Ontology, GO_0021528)
Link: http://amigo.geneontology.org/amigo/term/GO:0021528
Set type: biological process
Association: gene-biological process associations from curated gene annotations
Measurement: association by literature curation

Genes (1):
- DRAXIN (dorsal inhibitory axon guidance protein)
